cellular response to growth hormone stimulus (GO:0071378)
Rattus norvegicus, miEAA, GO Annotations indirect mature

microRNAs (5):
rno-let-7a-5p rno-miR-16-5p rno-miR-18a-5p rno-miR-29a-3p rno-miR-98-5p
